C23G10.8
Caenorhabditis elegans, WormEnrichr library PPI Hubs BioGRID 2018

Set type: interaction partners of the named gene

Genes (9):
- ceh-48 (One cut domain family member)
- dlc-1 (Dynein light chain 1, cytoplasmic)
- gei-4 (BZIP domain-containing protein)
- nhr-6 (Nuclear hormone receptor family member nhr-6)
- paa-1 (putative serine/threonine-protein phosphatase PP2A regulatory subunit)
- pbs-6 (Proteasome subunit beta type-1)
- rpl-36 (Large ribosomal subunit protein eL36)
- rsp-8 (RNA-binding protein;RRM domain-containing protein)
- sca-1 (Calcium-transporting ATPase)
